Compound: PD180264
Species: Homo sapiens
Database: Probes & Drugs

Targets (6):
- CA1 (carbonic anhydrase 1): biochemical pActivity 6.88
- CA12 (carbonic anhydrase 12): biochemical pActivity 8.27
- CA14 (carbonic anhydrase 14): biochemical pActivity 6.17
- CA2 (carbonic anhydrase 2): biochemical pActivity 8.82
- CA7 (carbonic anhydrase 7): biochemical pActivity 8.0
- CA9 (carbonic anhydrase 9): biochemical pActivity 6.54
